# mmu-miR-6946-3p

Organism: Mus musculus
Source: DIANA-TarBase v9

Targets supported by HITS-CLIP (4):
Chd7, Il6ra, Lrp6, Pon2
